Relations of Homo sapiens CPB1 in curated interaction databases, through Pathway Commons

CPB1 interacts with APP (IntAct) [PMID 32814053].